Organism: Homo sapiens
Source: DoRothEA, low-confidence levels D and E
Confidence scale: A (highest, curated) to E (lowest, predicted from motifs or co-expression)

Confidence E, negative mode of regulation (564):
CAPNS2 PIGR USP43 RNF43 SERPINB11 TGFA GJB1 TFF1 GARIN3 IRX2 FAM3B ERN2 KRT17 GPRIN2 SH3RF2 PRRG2 DYNC2I2 ALDH3B2 TMPRSS4 LIPM LIMK2 WDR72 MISP3 ARHGAP40 FRAT1
KRT14 HSD17B2 MNX1 LCE6A UGT2B17 GPR15LG SDCBP2 LIPH GMNN CAPN13 KIF16B KRTAP3-2 ERBB3 KRTCAP3 ST14 INAVA LCE1D CYP2J2 COL6A5 LAMB3 REEP4 PRKCZ PSD4 ILDR1 SACK1F
C1orf210 KDF1 PSORS1C2 SPMAP2 HID1 CYP2S1 SBK1 GALNT3 AWAT2 ADGRF2P ALOXE3 VAMP8 PAX2 STATH PRSS16 TNFRSF13B CDHR1 FETUB KRTAP4-7 CASR TMEM184A GRID2IP SH3YL1 LYPD8 A2ML1
EPCAM RAB17 NIPAL1 PGAP2 VIPR1 NHSL3 GSTA3 OTOP2 CYB561 NTF4 UNC93A GUCA2B SPRR1B HSD11B2 SMIM22 SPZ1 MAL2 SLURP1 SERPINB4 PTK6 OSBP2 TMPRSS11F CH17 CPTP SMPDL3B
TCERG1L FUT2 MROH2A KRT19 ADGRG7 PLA2G4F KIF12 VTCN1 PDCL2 UGT8 RIPK4 PLA2G3 IFNLR1 CLDN3 SULT2B1 KLHDC7A GRAMD1C DQX1 KCNK10 PPP1R13B SLC5A8 VAV3 MYO3A MACC1 ADGRV1
CNKSR1 SVEP1 LENG9 SMR3B KRT74 SMPD3 LPAR2 XDH SERPINB12 KLRG2 EPN3 STYK1 IL36A PLEK2 SOWAHB F2RL1 DMBT1 UGT1A7 KLK11 DSP MAPK13 ELAPOR1 KLK12 EHF TRIM31
MKRN2OS TGM3 SCNN1A SPRR2F SLC27A2 SPACA4 UGT3A1 TMPRSS2 EPS8L1 SPDEF SULT1E1 SLC5A1 WNT4 MST1R DSG3 LMTK3 RNU4 IL36G CGN RASSF10 AMN HS3ST6 TFAP2C SLC13A2 SH2D4A
LSR SYT8 ELF3 KRTAP9-3 RAB25 CSPG4 FOXA1 HOXB13 LCE3D KRT18 ZG16B HOXC13 RASAL1 KRT23 FOLR1 FOXQ1 LLGL2 BCL2L10 SOX9 MCAT CWH43 FRAT2 B3GNT3 USH1G PGLYRP3
BIK HNF4G IRF6 PLCH1 C6orf132 SERPINB13 PLPP2 CRB3 EPS8L2 C1orf116 STARD10 AP1M2 PLA2G4D DEFB1 TMEM125 TMPRSS13 EPHA1 SLC22A6 ELF5 TEX35 ENTPD8 MFSD6L PIK3C2G ARL14 BICDL2
WNT7A SLC6A14 SMCO4 IL1A EVPL ANO9 KRT6B GRAMD2A IRX4 PRR15L BNIP5 MAB21L4 TTC39A PRSS22 SERPINB5 SPINT1 CXCL17 CAPZA3 KRTAP4-8 MAGIX FANK1 BSPRY PPP1R14C SYTL1 TBATA
NOTUM MS4A8 SPINK4 PNLIPRP3 SPINT2 STXBP2 LY6D DMKN RASSF6 OCLN SPATA3 DOK7 ZNF296 UNCX PRDX5 YBX2 TCN1 RORC ANKRD26P1 CKMT1A SPRR4 DOLPP1 MLPH EDARADD HMGCS2
EPB41L4B DEGS2 TNS4 TTC6 AGR3 TMC5 LGALS7 CYP24A1 STRBP ARHGAP8 BARX2 CIMIP4 MYO5B TMEM61 COL17A1 NUP62CL CLDN7 NKPD1 ANKRD18A BPIFB1 ERBB2 CHRM1 TMEM45B KLC3 PTPN3
FOXJ1 CCNO SDC1 PCP2 SPTSSB IQANK1 SYNGR4 HNF1B NUPR2 CCDC187 SERPINA11 TLCD1 ATP2C2 GSTO2 CXADR FRMPD2 ATP6V0A4 CKMT1B TPRN CRYBG2 RAB27B SCEL PSCA ESPN LAD1
AGR2 KRTAP11-1 HEPACAM2 CCDC88C MYCL GRB7 TRPV6 STAP2 NCCRP1 CALML5 TNK1 LARGE2 CDC42BPG CCDC185 PRR15 CDH1 CYP2C18 TMEM139 ABCC12 SCGB2A2 LEMD1 KRT75 SAPCD2 TESMIN RNF39
LCE2A C9orf152 EPHA10 ACSF2 TMEM102 ARHGEF16 ARHGEF28 ESRP1 SHD OTOP3 TLX1 RASSF7 DDR1 PLEKHG6 ACY3 CALML3 CYP4F11 CNFN FAM25A C19orf33 ASCC2 RNF223 IGSF9 PRR36 BNIPL
FERMT2 MUC15 SLC12A8 STX19 MYH14 SPINK5 EXPH5 CSN3 MS4A12 BAIAP2L1 FDCSP ITGB6 ANXA8 TMEM238L SAA2-SAA4 PAK4 SPRR2B C2orf72 RXFP1 DGKK RBBP8NL SLC44A4 FAM110A VSIG2 KLK7
FA2H CNNM4 TRPV4 SFN PROM2 UGT2B15 SACK1E CEACAM5 PLS1 ATP13A4 SACK1H PKP3 SYCE3 KRT33A ELMO3 WWC1 CYP4F2 FAAH2 OTOS FOXA2 SCNN1G SIPA1L3 FAAH SMPD2 RDH13
TMEM238 PLEKHS1 BPIFA3 HOOK2 GRHL2 SPRR2E KLK8 IGFL1 LFNG S100A7 PPP1R13L CHDH JUP KLF5 GSTA1 TMEM171 UGT2B7 CDS1 OVOL1 SHH CTBP2P1 SH2D3A KRT78 DCDC2 NR0B2
GGT6 MARVELD3 NHERF4 ARHGEF38 SLC25A10 CRCT1 MAP7 CEACAM7 RHOV TSTD1 SDR16C5 TJP3 NPM2 OTX1 APOA5 KRT6C CLDN8 SLC29A2 GARIN5B SPRR1A LRRC31 ESRP2 HSBP1L1 S100A14 ABHD11
RPL10L B4GALNT3 ANKRD30A SBSN NECTIN4 CBLC CYP2C9 RPS6KA1 ERLN CD164L2 POF1B FSHB SERPINA6 RPTN PTH RNU6-1 CLDN4 ATP13A5 SCGB1D2 PWWP2B DEF6 CD24 FOXN1 NHERF1 SERINC2
LRRC26 CAMSAP3 TMPRSS3 SSTR3 GPR87 CHMP4C GPX2 SLC6A19 PGLYRP4 WFDC2 FOXA3 TMPRSS11E MAP3K9 MARVELD2 TMC4 PRRG4 TSPAN1 UGT2A3 RNF128 SYTL5 KRT15 LYPD6B KRT83 FXYD3 FUT3
SLC22A23 TEX11 SLC37A1 KRT80 ISX CYLC1 LRATD1 PHETA1 TTC22 PRSS8 TFCP2L1 GJB5 TOX3 KRT32 MT4 PADI3 MSMB RAB11FIP4 SACK1B EFNA3 TACSTD2 RAET1L IHH CYP3A5 DUOX1
TM4SF5 CCDC120 IRX3 SEMA4G LMNTD2 ARRDC1 KRT5 ATOH1 KLK10 SOX21 RBM47 PDZK1IP1 SLC34A2 FAM3D

Transcription factor: OVOL2 (ovo like zinc finger 2)
